EPHB4 (EPH receptor B4)
Homo sapiens, PTMsigDB

Category: kinase substrate sites from in vitro kinase-to-phosphosite screens

Substrates and sites (94):
- CHMP5 (charged multivesicular body protein 5): Y94
- FASN (fatty acid synthase): Y1047; Y2454
- SPTBN1 (spectrin beta, non-erythrocytic 1): Y2039; Y493; Y777
- WARS1 (tryptophanyl-tRNA synthetase 1): Y316
- MATR3 (matrin 3): Y250
- HSP90B1 (heat shock protein 90 beta family member 1): Y677
- ACTN1 (actinin alpha 1): Y511
- FMNL1 (formin like 1): Y1057
- SPTAN1 (spectrin alpha, non-erythrocytic 1): Y2442
- AMPD2 (adenosine monophosphate deaminase 2): Y116
- RHOA (ras homolog family member A): Y34
- EEF1A2 (eukaryotic translation elongation factor 1 alpha 2): Y29
- SERBP1 (SERPINE1 mRNA binding protein 1): Y207
- RPL4 (ribosomal protein L4): Y264
- COPB2 (coat protein complex I subunit beta 2): Y765
- ARHGEF10 (Rho guanine nucleotide exchange factor 10): Y1244
- MSN (moesin): Y116
- DDX39A (DExD-box helicase 39A): Y13
- TRIP6 (thyroid hormone receptor interactor 6): Y123
- CAP1 (cyclase associated actin cytoskeleton regulatory protein 1): Y43
- SND1 (staphylococcal nuclease and tudor domain containing 1): Y908
- HDLBP (high density lipoprotein binding protein): Y40
- ANXA2 (annexin A2): Y30
- RAB7A (RAB7A, member RAS oncogene family): Y183
- SPTLC2 (serine palmitoyltransferase long chain base subunit 2): Y557
- FLNB (filamin B): Y2322
- EPHB3 (EPH receptor B3): Y608; Y614
- FH (fumarate hydratase): Y448
- PPFIBP1 (PPFIB scaffold protein 1): Y798
- GBE1 (1,4-alpha-glucan branching enzyme 1): Y200
- NOP58 (NOP58 ribonucleoprotein): Y428
- EIF2S1 (eukaryotic translation initiation factor 2 subunit alpha): Y150
- EIF5A (eukaryotic translation initiation factor 5A): Y69
- RFC2 (replication factor C subunit 2): Y34
- PABPC1 (poly(A) binding protein cytoplasmic 1): Y297
- CAND1 (cullin associated and neddylation dissociated 1): Y6
- CDK6 (cyclin dependent kinase 6): Y24
- ARHGEF2 (Rho/Rac guanine nucleotide exchange factor 2): Y406
- CDC123 (cell division cycle 123): Y301
- LPP (LIM domain containing preferred translocation partner in lipoma): Y317; Y297
- EML4 (EMAP like 4): Y226
- RPS10 (ribosomal protein S10): Y82
- DSTN (destrin, actin depolymerizing factor): Y85
- MCM5 (minichromosome maintenance complex component 5): Y403; Y248
- PPIP5K1 (diphosphoinositol pentakisphosphate kinase 1): Y267
- TBL1XR1 (TBL1X/Y related 1): Y446
- EPHB2 (EPH receptor B2): Y602
- PDP1 (pyruvate dehydrogenase phosphatase catalytic subunit 1): Y381
- PLPBP (pyridoxal phosphate binding protein): Y69
- ATP5F1B (ATP synthase F1 subunit beta): Y418
- NUP62 (nucleoporin 62): Y422
- RRM1 (ribonucleotide reductase catalytic subunit M1): Y232
- EPHB4 (EPH receptor B4): Y774; Y906; Y987; Y590; Y596
- PPP5C (protein phosphatase 5 catalytic subunit): Y119
- BLMH (bleomycin hydrolase): Y284; Y288
- SF3A3 (splicing factor 3a subunit 3): Y479
- PPP1R11 (protein phosphatase 1 regulatory inhibitor subunit 11): Y64
- DNAJC2 (DnaJ heat shock protein family (Hsp40) member C2): Y90
- CTH (cystathionine gamma-lyase): Y60
- POLR2B (RNA polymerase II subunit B): Y845
- NMT1 (N-myristoyltransferase 1): Y37
- GARS1 (glycyl-tRNA synthetase 1): Y453
- PALLD (palladin, cytoskeletal associated protein): Y731
- VIM (vimentin): Y53; Y61
- MTPN (myotrophin): Y21
- CTNND1 (catenin delta 1): Y865
- PCYOX1 (prenylcysteine oxidase 1): Y421
- H2BC13 (H2B clustered histone 13): Y38
- EPHB1 (EPH receptor B1): Y155; Y161
- GSTP1 (glutathione S-transferase pi 1): Y64
- KPNA4 (karyopherin subunit alpha 4): Y474
- ADSL (adenylosuccinate lyase): Y21
- LDHB (lactate dehydrogenase B): Y240
- UPF1 (UPF1 RNA helicase and ATPase): Y947
- RIPK1 (receptor interacting serine/threonine kinase 1): Y341
- LDHA (lactate dehydrogenase A): Y10
- INPPL1 (inositol polyphosphate phosphatase like 1): Y1135
- ENO1 (enolase 1): Y189
- HNRNPM (heterogeneous nuclear ribonucleoprotein M): Y64
- VARS1 (valyl-tRNA synthetase 1): Y280
- EIF4A3 (eukaryotic translation initiation factor 4A3): Y155
- G6PD (glucose-6-phosphate dehydrogenase): Y112
- COPA (coat protein complex I subunit alpha): Y249; Y579
- DDB1 (damage specific DNA binding protein 1): Y193
- MYO1E (myosin IE): Y971
- GSR (glutathione-disulfide reductase): Y289
- PSMB5 (proteasome 20S subunit beta 5): Y117
- RBCK1 (RANBP2-type and C3HC4-type zinc finger containing 1): Y220
- RAB1B (RAB1B, member RAS oncogene family): Y5
- SUGT1 (SGT1 assembly cochaperone of MIS12 kinetochore complex): Y245; Y251
- HNRNPH1 (heterogeneous nuclear ribonucleoprotein H1): Y276
- TXNRD1 (thioredoxin reductase 1): Y163
- SMG9 (SMG9 nonsense mediated mRNA decay factor): Y147
- ATIC (5-aminoimidazole-4-carboxamide ribonucleotide formyltransferase/IMP cyclohydrolase): Y289; Y292
